microRNA set: positive regulation of vascular endothelial cell proliferation (GO:1905564)
Species: Homo sapiens
Database: miEAA, GO Annotations mature

microRNAs (9):
hsa-miR-126-5p, hsa-miR-130a-3p, hsa-miR-132-3p, hsa-miR-135b-5p, hsa-miR-21-5p, hsa-miR-27a-3p, hsa-miR-29a-3p, hsa-miR-495-3p, hsa-miR-499a-3p
